# transcription cis-regulatory region binding

Organism: Candida albicans SC5314
Source: Gene Ontology annotations
Aspect: molecular function
Evidence codes: IBA biological aspect of ancestor; IDA direct assay; IMP mutant phenotype; ISA sequence alignment

Binding to a specific sequence of DNA that is part of a regulatory region that controls transcription of that section of the DNA. The transcribed region might be described as a gene, cistron, or operon.

Genes annotated directly (14):
- HMS1 (Hms1p): enables, IDA PMID:22365851; IDA PMID:23526879
- IFH1 (Ifh1p): enables, IDA PMID:20231876
- SFU1 (Sfu1p): enables, IDA PMID:21843869
- RTG3 (Rtg3p): enables, IDA PMID:23526879
- ZCF21 (Zcf21p): enables, IDA PMID:23526879
- RTG1 (Rtg1p): enables, IDA PMID:23526879
- FHL1 (Fhl1p): enables, IDA PMID:20231876
- WOR4 (Wor4p): enables, IDA PMID:26772749
- HAP43 (Hap43p): enables, IMP PMID:30068562; IDA PMID:21843869; IBA
- CTF1 (Ctf1p): enables, ISA PMID:16682457
- SEF1 (Sef1p): enables, IDA PMID:21843869; IBA
- LYS144 (Lys144p): enables, IDA PMID:23526879; IBA
- RAP1 (DNA-binding transcription factor): enables, IDA PMID:20231876
- LYS14 (Lys14p): enables, IDA PMID:23526879; IBA

Genes annotated directly: enables, IBA (22):
- CAALFM_C603550CA (uncharacterized protein)
- ZCF31 (Zcf31p)
- CAALFM_C109110WA (uncharacterized protein)
- AHR1 (Zn(II)2Cys6 transcription factor AHR1)
- CAALFM_CR03510WA (uncharacterized protein)
- CAALFM_C202530WA (uncharacterized protein)
- ZCF9 (Zcf9p)
- FCR3 (Fcr3p)
- SWI1 (Swi1p)
- UGA3 (Uga3p)
- BRG1 (GATA-type transcription factor BRG1)
- LYS142 (Lys142p)
- LYS143 (Lys143p)
- CAP1 (DNA-binding transcription factor)
- TSM1 (Tsm1p)
- LEU3 (leucine-responsive transcriptional regulator)
- ZCF32 (Zcf32p)
- WAR1 (War1p)
- ZCF19 (Zcf19p)
- SEF2 (Sef2p)
- ZCF39 (Zcf39p)
- ASH2 (Ash2p)

Shown not to apply (1):
- RAP1 : enables, IDA PMID:20008550

Further genes annotated to more specific terms (82):
- MIG2
- BCR1 (transcription factor BCR1)
- GCN4 (amino acid starvation-responsive transcription factor)
- FKH2 (forkhead family transcription factor)
- STP2 (Stp2p)
- MET32
- OFI1 (Ofi1p)
- SKO1 (Sko1p)
- CWT1 (Cwt1p)
- NRG1 (Nrg1p)
- HAP3 (Hap3p)
- PHO4 (phosphate-sensing transcription factor)
- TRY5 (Try5p)
- MSN4 (stress-responsive transcriptional activator)
- HFL2 (negative cofactor 2 transcription regulator complex subunit)
- CAALFM_CR04310CA (uncharacterized protein)
- SFL2 (Sfl2p)
- HOT1
- CAALFM_C401910WA (transcription factor TFIIIC subunit)
- TYE7 (regulatory transcription factor TYE7)
- MAC1 (Mac1p)
- MET4 (Met4p)
- CAALFM_C504410CA (uncharacterized protein)
- POL5 (DNA-directed DNA polymerase)
- ZCF23 (Zcf23p)
- HAP5 (Hap5p)
- HCM1 (Hcm1p)
- ZCF8 (Zcf8p)
- RFG1 (HMG domain-containing transcriptional repressor)
- CUP9 (transcription factor CUP9)
- CUP2 (Cup2p)
- TAC1 (Tac1p)
- CAALFM_C205640WA (uncharacterized protein)
- RPO41 (DNA-directed RNA polymerase)
- CAALFM_C702160WA (uncharacterized protein)
- GZF3 (Gzf3p)
- TCC1 (Tcc1p)
- RRN11 (Rrn11p)
- CPH2 (Cph2p)
- CAALFM_C111690WA (uncharacterized protein)
- CAALFM_C202630WA (uncharacterized protein)
- SKN7 (kinase-regulated stress-responsive transcription factor)
- MNL1 (Mnl1p)
- YOX1 (Yox1p)
- CSR1 (Csr1p)
- SEN1 (putative DNA/RNA helicase)
- ZNC1 (Znc1p)
- MCM1 (transcription factor)
- HAP31 (Hap31p)
- CAALFM_C110920WA (transcription factor TFIIIC subunit)
- SSN6 (transcription regulator)
- MET28 (Met28p)
- CTA8 (stress-responsive transcription factor)
- MRR2 (Mrr2p)
- ADR1 (DNA-binding transcription factor)
- SWI4 (SBF complex DNA-binding subunit)
- GRF10 (Grf10p)
- ZCF11 (Zcf11p)
- MIG1 (transcription factor)
- CRZ1 (DNA-binding transcription factor)
- CAALFM_CR04600WA (uncharacterized protein)
- RLM1 (Rlm1p)
- TBP1 (TATA-binding protein)
- ACE2 (DNA-binding transcription factor)
- ZCF14 (Zcf14p)
- RFX1 (Rfx1p)
- RCA1 (Rca1p)
- TEC1 (transcription factor TEC1)
- CAALFM_CR02430CA (uncharacterized protein)
- GAT1 (Gat1p)
- BRF1 (transcription factor TFIIIB subunit)
- SFL1 (Sfl1p)
- CAALFM_C207370WA (uncharacterized protein)
- CAALFM_CR02510WA (uncharacterized protein)
- BAS1 (Myb-related transcription factor BAS1)
- ZMS1
- PZF1 (Pzf1p)
- CAALFM_C406090CA (uncharacterized protein)
- SWI6 (transcriptional regulator)
- MED8 (Med8p)
- GLN3 (nitrogen-responsive transcriptional regulator)
- CAALFM_C306150WA (uncharacterized protein)

Identifier: GO:0000976
Synonyms: transcription regulatory region sequence-specific DNA binding
Parent terms: is a transcription regulatory region nucleic acid binding; is a sequence-specific double-stranded DNA binding
Child terms with annotated genes: RNA polymerase II transcription regulatory region sequence-specific DNA binding (70); cis-regulatory region sequence-specific DNA binding (69); RNA polymerase III transcription regulatory region sequence-specific DNA binding (4); mitochondrial promoter sequence-specific DNA binding (2); core promoter sequence-specific DNA binding (3); transcription termination site sequence-specific DNA binding (1); RNA polymerase I transcription regulatory region sequence-specific DNA binding (5)
